Organism: Homo sapiens
Source: Rat Genome Database disease ontology annotations
Evidence codes: IAGP association of genotype and phenotype

Genes annotated directly (1):
- PIK3R5 (phosphoinositide-3-kinase regulatory subunit 5): IAGP from ClinVar; IAGP from OMIM; IAGP from ClinVar PMID:25741868; 1 more

Disease: ataxia-oculomotor apraxia 3
An autosomal recessive cerebellar ataxia that is characterized by poor coordination and balance (ataxia) that worsen over time and that has material basis in homozygous mutation in the PIK3R5 gene on chromosome 17p13.
Identifier: DOID:0060557
Synonyms: AOA3; ataxia with oculomotor apraxia type 3; PIK3R5-RELATED CONDITION
Parent terms: is a autosomal recessive cerebellar ataxia; is a apraxia; is a ataxia telangiectasia; is a Hereditary Eye Diseases
